GO term: ventral cord development
Species: Caenorhabditis elegans
Database: Gene Ontology annotations
Description: The process whose specific outcome is the progression of the ventral cord over time, from its formation to the mature structure. The ventral cord is one of the distinguishing traits of the central nervous system of all arthropods (such as insects, crustaceans and arachnids) as well as many other invertebrates, such as the annelid worms.
Identifier: GO:0007419
Parent terms: is a animal organ development; part of central nervous system development
Aspect: biological process
Evidence codes: IGI genetic interaction; IMP mutant phenotype

Genes annotated directly (10):
- aex-3 (MAP kinase-activating death domain protein): involved in, IGI with nid-1 PMID:27116976; IMP PMID:27116976
- cab-1 (Protein cab-1): involved in, IGI with nid-1 PMID:27116976
- ida-1 (Receptor-type tyrosine-protein phosphatase-like ida-1): involved in, IGI with nid-1 PMID:27116976
- nid-1 (Nidogen): involved in, IGI with ida-1, aex-3, unc-64, unc-104 PMID:27116976; IMP PMID:27116976
- rab-3 (Ras-related protein Rab-3): involved in, IGI with nid-1 PMID:27116976; IMP PMID:27116976
- unc-104 (Kinesin-like protein unc-104): involved in, IGI with nid-1 PMID:27116976; IMP PMID:27116976
- unc-31 (Calcium-dependent secretion activator): involved in, IGI with nid-1 PMID:27116976
- unc-5 (Netrin receptor unc-5): involved in, IGI with nid-1 PMID:27116976; IMP PMID:27116976
- unc-6 (Netrin unc-6): involved in, IGI with nid-1 PMID:27116976; IMP PMID:27116976
- unc-64 (Syntaxin-1A homolog): involved in, IGI with nid-1 PMID:27116976
